# GOMF_CHITINASE_ACTIVITY

Organism: Mus musculus
Source: MSigDB 2026.2.Mm, GO molecular function

chitinase activity

Members (8):
- Chia1 (chitinase, acidic 1)
- Chil4 (chitinase-like 4)
- Chil3 (chitinase-like 3)
- Ctbs (chitobiase)
- Chil6 (chitinase-like 6)
- Chit1 (chitinase 1)
- Ovgp1 (oviductal glycoprotein 1)
- Chil5 (chitinase-like 5)

Exact source: GO:0004568
